Disease: Anteriorly placed anus
Species: Homo sapiens
Database: DisGeNET, all sources
UMLS: C1838705
Class: Finding

Score 0.1 to 0.3 (34):
- ACADVL (acyl-CoA dehydrogenase very long chain)
- CDH11 (cadherin 11)
- CHD4 (chromodomain helicase DNA binding protein 4)
- COX7B (cytochrome c oxidase subunit 7B)
- ATN1 (atrophin 1)
- FGFR2 (fibroblast growth factor receptor 2)
- HCCS (holocytochrome c synthase)
- SALL1 (spalt like transcription factor 1)
- SLC35A2 (solute carrier family 35 member A2)
- DCHS1 (dachsous cadherin-related 1)
- EED (embryonic ectoderm development)
- KYNU (kynureninase)
- RECQL4 (RecQ like helicase 4)
- PIGL (phosphatidylinositol glycan anchor biosynthesis class L)
- PTDSS1 (phosphatidylserine synthase 1)
- MED12 (mediator complex subunit 12)
- AAR2 (AAR2 splicing factor)
- C2CD3 (C2 domain containing 3 centriole elongation regulator)
- SETBP1 (SET binding protein 1)
- PGAP2 (post-GPI attachment to proteins 2)
- SLC25A24 (solute carrier family 25 member 24)
- DACT1 (dishevelled binding antagonist of beta catenin 1)
- NDUFB11 (NADH:ubiquinone oxidoreductase subunit B11)
- PIGV (phosphatidylinositol glycan anchor biosynthesis class V)
- PORCN (porcupine O-acyltransferase)
- FAT4 (FAT atypical cadherin 4)
- PIGO (phosphatidylinositol glycan anchor biosynthesis class O)
- PIGY (phosphatidylinositol glycan anchor biosynthesis class Y)
- PGAP3 (post-GPI attachment to proteins phospholipase 3)
- B3GLCT (beta 3-glucosyltransferase)
- CEP120 (centrosomal protein 120)
- FREM1 (FRAS1 related extracellular matrix 1)
- UBR1 (ubiquitin protein ligase E3 component n-recognin 1)
- PIGW (phosphatidylinositol glycan anchor biosynthesis class W)
